# Alpha delta granule deficiency ORPHA:734

Organism: Homo sapiens
Source: Enrichr library Orphanet Augmented 2021
Set type: genes associated with a disease
Resource: http://www.orphadata.org/

Genes (101):
- P2RX1 (purinergic receptor P2X 1)
- LILRA2 (leukocyte immunoglobulin like receptor A2)
- C16orf54 (chromosome 16 open reading frame 54)
- CABP5 (calcium binding protein 5)
- ARL11 (ARF like GTPase 11)
- TAL1 (TAL bHLH transcription factor 1, erythroid differentiation factor)
- GATA1 (GATA binding protein 1)
- HBG2 (hemoglobin subunit gamma 2)
- PEAK3 (PEAK family member 3)
- MS4A3 (membrane spanning 4-domains A3)
- CA1 (carbonic anhydrase 1)
- GYPA (glycophorin A (MNS blood group))
- SLFN14 (schlafen family member 14)
- RASGRP4 (RAS guanyl releasing protein 4)
- LYL1 (LYL1 basic helix-loop-helix family member)
- NFE2 (nuclear factor, erythroid 2)
- FCN1 (ficolin 1)
- KLF1 (KLF transcription factor 1)
- PTCRA (pre T cell antigen receptor alpha)
- CLEC1B (C-type lectin domain family 1 member B)
- GRAP2 (GRB2 related adaptor protein 2)
- SPN (sialophorin)
- HBD (hemoglobin subunit delta)
- RHD (Rh blood group D antigen)
- BEND2 (BEN domain containing 2)
- ADGRE2 (adhesion G protein-coupled receptor E2)
- SLC25A37 (solute carrier family 25 member 37)
- PADI4 (peptidyl arginine deiminase 4)
- HRH4 (histamine receptor H4)
- DDX11L10 (DEAD/H-box helicase 11 like 10 (pseudogene))
- MPIG6B (megakaryocyte and platelet inhibitory receptor G6b)
- TREML1 (triggering receptor expressed on myeloid cells like 1)
- TUBB1 (tubulin beta 1 class VI)
- TANGO2 (transport and golgi organization 2 homolog)
- LAT2 (linker for activation of T cells family member 2)
- LY6G6F (lymphocyte antigen 6 family member G6F)
- AHSP (alpha hemoglobin stabilizing protein)
- GCSAML (germinal center associated signaling and motility like)
- TREML2 (triggering receptor expressed on myeloid cells like 2)
- CCR4 (C-C motif chemokine receptor 4)
- CASS4 (Cas scaffold protein family member 4)
- SPTA1 (spectrin alpha, erythrocytic 1)
- OR2W3 (olfactory receptor family 2 subfamily W member 3)
- NLRP12 (NLR family pyrin domain containing 12)
- SLC4A1 (solute carrier family 4 member 1 (Diego blood group))
- SLA2 (Src like adaptor 2)
- KLRD1 (killer cell lectin like receptor D1)
- CD226 (CD226 molecule)
- C3orf86P (chromosome 3 open reading frame 86, pseudogene)
- C11orf21 (chromosome 11 open reading frame 21)
- AQP10 (aquaporin 10)
- RGS18 (regulator of G protein signaling 18)
- FCAR (Fc alpha receptor)
- CSF3R (colony stimulating factor 3 receptor)
- ICAM4 (intercellular adhesion molecule 4 (Landsteiner-Wiener blood group))
- F2RL3 (F2R like thrombin or trypsin receptor 3)
- PF4 (platelet factor 4)
- LGALS12 (galectin 12)
- LY6G6E (lymphocyte antigen 6 family member G6E (pseudogene))
- GFI1B (growth factor independent 1B transcriptional repressor)
- DYTN (dystrotelin)
- CNR2 (cannabinoid receptor 2)
- AP003068
- CLC (Charcot-Leyden crystal galectin)
- MFSD2B (MFSD2 lysolipid transporter B, sphingolipid)
- ARHGAP15 (Rho GTPase activating protein 15)
- RILPL2 (Rab interacting lysosomal protein like 2)
- CEACAM8 (CEA cell adhesion molecule 8)
- TMEM91 (transmembrane protein 91)
- CTSW (cathepsin W)
- FFAR2 (free fatty acid receptor 2)
- PTPN7 (protein tyrosine phosphatase non-receptor type 7)
- HBM (hemoglobin subunit mu)
- MEFV (MEFV innate immunity regulator, pyrin)
- LILRA5 (leukocyte immunoglobulin like receptor A5)
- CFP (complement factor properdin)
- PRAM1 (PML-RARA regulated adaptor molecule 1)
- SLC11A1 (solute carrier family 11 member 1)
- TSPAN32 (tetraspanin 32)
- DEFA3 (defensin alpha 3)
- NIBAN3 (niban apoptosis regulator 3)
- GP9 (glycoprotein IX platelet)
- ALAS2 (5'-aminolevulinate synthase 2)
- GYPB (glycophorin B (MNS blood group))
- PPBP (pro-platelet basic protein)
- APOBEC3A (apolipoprotein B mRNA editing enzyme catalytic subunit 3A)
- ITGA2B (integrin subunit alpha 2b)
- TRIM58 (tripartite motif containing 58)
- RHAG (Rh associated glycoprotein)
- LAT (linker for activation of T cells)
- GP6 (glycoprotein VI platelet)
- EPB42 (erythrocyte membrane protein band 4.2)
- HEMGN (hemogen)
- C5AR2 (complement C5a receptor 2)
- ALOX12 (arachidonate 12-lipoxygenase, 12S type)
- FCRL1 (Fc receptor like 1)
- HBG1 (hemoglobin subunit gamma 1)
- SIGLEC10 (sialic acid binding Ig like lectin 10)
- SLC26A8 (solute carrier family 26 member 8)
- CRLF3 (cytokine receptor like factor 3)
- GAPT (GRB2 binding adaptor protein, transmembrane)
